Organism: Mus musculus
Source: miEAA, GO Annotations indirect mature

microRNAs (2):
- mmu-miR-122-5p
- mmu-miR-33-5p

microRNA set: CCR2 chemokine receptor binding (GO:0031727)
